# hereditary spastic paraplegia 87

Organism: Mus musculus
Source: Alliance of Genome Resources disease annotations
Evidence codes: IEA electronic annotation

A hereditary spastic paraplegia characterized by infantile or early childhood onset of lower limb spasticity that has material basis in homozygous or compound heterozygous mutation in the TMEM63C gene on chromosome 14q24.3.

Associated genes (1):
- Tmem63c (transmembrane protein 63c): implicated via orthology, IEA based on TMEM63C (Hsa)

Identifier: DOID:0070456
Synonyms: autosomal recessive spastic paraplegia 87; SPG87
Parent terms: is a autosomal recessive disease; is a hereditary spastic paraplegia
